DTNBP1
Homo sapiens, Enrichr library BioPlex 2017

Set type: proteins that physically interact with the named protein or belong to its complex
Resource: http://bioplex.hms.harvard.edu/

Genes (74):
- DTNA (dystrobrevin alpha)
- STX5 (syntaxin 5)
- KXD1 (KxDL motif containing 1)
- AP3M1 (adaptor related protein complex 3 subunit mu 1)
- COG5 (component of oligomeric golgi complex 5)
- VPS51 (VPS51 subunit of GARP complex)
- VTI1B (vesicle transport through interaction with t-SNAREs 1B)
- SYBU (syntabulin)
- TRIM32 (tripartite motif containing 32)
- EXOC3 (exocyst complex component 3)
- BLOC1S1 (biogenesis of lysosomal organelles complex 1 subunit 1)
- TRIML2 (tripartite motif family like 2)
- BLOC1S2 (biogenesis of lysosomal organelles complex 1 subunit 2)
- KLC2 (kinesin light chain 2)
- KIF3A (kinesin family member 3A)
- VAMP8 (vesicle associated membrane protein 8)
- MYO5A (myosin VA)
- ABI1 (abl interactor 1)
- WASHC3 (WASH complex subunit 3)
- KLC1 (kinesin light chain 1)
- BRK1 (BRICK1 subunit of SCAR/WAVE actin nucleating complex)
- TXLNB (taxilin beta)
- EXOC5 (exocyst complex component 5)
- ASPM (assembly factor for spindle microtubules)
- EIPR1 (EARP complex and GARP complex interacting protein 1)
- AP3D1 (adaptor related protein complex 3 subunit delta 1)
- KIF5A (kinesin family member 5A)
- BLOC1S5 (biogenesis of lysosomal organelles complex 1 subunit 5)
- BLOC1S6 (biogenesis of lysosomal organelles complex 1 subunit 6)
- TACC1 (transforming acidic coiled-coil containing protein 1)
- KTN1 (kinectin 1)
- TRAF7 (TNF receptor associated factor 7)
- STX8 (syntaxin 8)
- CEP290 (centrosomal protein 290)
- SNX7 (sorting nexin 7)
- TEX35 (testis expressed 35)
- VPS53 (VPS53 subunit of GARP complex)
- COG6 (component of oligomeric golgi complex 6)
- BBLN (bublin coiled coil protein)
- CYFIP2 (cytoplasmic FMR1 interacting protein 2)
- SPAG5 (sperm associated antigen 5)
- EXOC1 (exocyst complex component 1)
- SNAPIN (SNAP associated protein)
- CCHCR1 (coiled-coil alpha-helical rod protein 1)
- BLOC1S4 (biogenesis of lysosomal organelles complex 1 subunit 4)
- BORCS6 (BLOC-1 related complex subunit 6)
- COG7 (component of oligomeric golgi complex 7)
- KIF5B (kinesin family member 5B)
- EXOC6B (exocyst complex component 6B)
- LOC729991
- TRIM69 (tripartite motif containing 69)
- TRIM74 (tripartite motif containing 74)
- AKNAD1 (AKNA domain containing 1)
- AP3B2 (adaptor related protein complex 3 subunit beta 2)
- EXOC7 (exocyst complex component 7)
- EXOC6 (exocyst complex component 6)
- GGA1 (golgi associated, gamma adaptin ear containing, ARF binding protein 1)
- TRAK2 (trafficking kinesin protein 2)
- AP3B1 (adaptor related protein complex 3 subunit beta 1)
- BCAS4 (breast carcinoma amplified sequence 4)
- CETN3 (centrin 3)
- EXOC4 (exocyst complex component 4)
- NCKAP1 (NCK associated protein 1)
- BLOC1S3 (biogenesis of lysosomal organelles complex 1 subunit 3)
- AP3S1 (adaptor related protein complex 3 subunit sigma 1)
- SNTB2 (syntrophin beta 2)
- MYO5C (myosin VC)
- CYFIP1 (cytoplasmic FMR1 interacting protein 1)
- TSKS (testis specific serine kinase substrate)
- ENTR1 (endosome associated trafficking regulator 1)
- LAMC2 (laminin subunit gamma 2)
- VPS50 (VPS50 subunit of EARP/GARPII complex)
- NHSL2 (NHS like 2)
- NAV1 (neuron navigator 1)
